cadmium ion transmembrane transport
Danio rerio, Gene Ontology annotations

A process in which a cadmium ion is transported from one side of a membrane to the other by means of some agent such as a transporter or pore.

Identifier: GO:0070574
Synonyms: cadmium ion membrane transport; transmembrane cadmium transport
Parent terms: is a cadmium ion transport; is a monoatomic cation transmembrane transport
Aspect: biological process
Evidence codes: IEA electronic annotation

Genes annotated directly (1):
- slc39a14 (solute carrier family 39 member 14): involved in, IEA
